Organism: Homo sapiens
Source: Harmonizome dataset HMDB Metabolites of Enzymes
Set type: metabolite
Association: protein-metabolite associations by manual literature curation
Measurement: association by literature curation

Genes (34):
- APOA1 (apolipoprotein A1)
- APOA4 (apolipoprotein A4)
- APOA5 (apolipoprotein A5)
- APOB (apolipoprotein B)
- APOC3 (apolipoprotein C3)
- APOE (apolipoprotein E)
- CD36 (CD36 molecule (CD36 blood group))
- CEL (carboxyl ester lipase)
- CES1 (carboxylesterase 1)
- CETP (cholesteryl ester transfer protein)
- CPT1A (carnitine palmitoyltransferase 1A)
- CPT1B (carnitine palmitoyltransferase 1B)
- CPT2 (carnitine palmitoyltransferase 2)
- DGAT1 (diacylglycerol O-acyltransferase 1)
- DGAT2 (diacylglycerol O-acyltransferase 2)
- LIPA (lipase A, lysosomal acid type)
- LIPC (lipase C, hepatic type)
- LIPE (lipase E, hormone sensitive type)
- LIPF (lipase F, gastric type)
- LIPG (lipase G, endothelial type)
- LPL (lipoprotein lipase)
- MGLL (monoglyceride lipase)
- MOGAT1 (monoacylglycerol O-acyltransferase 1)
- MOGAT2 (monoacylglycerol O-acyltransferase 2)
- MOGAT3 (monoacylglycerol O-acyltransferase 3)
- MTTP (microsomal triglyceride transfer protein)
- P4HB (prolyl 4-hydroxylase subunit beta)
- PLB1 (phospholipase B1)
- PNLIP (pancreatic lipase)
- PNLIPRP1 (pancreatic lipase related protein 1)
- PNLIPRP2 (pancreatic lipase related protein 2 (gene/pseudogene))
- PNPLA3 (patatin like domain 3, 1-acylglycerol-3-phosphate O-acyltransferase)
- PNPLA4 (patatin like domain 4, phospholipase and triacylglycerol lipase)
- SLC27A1 (solute carrier family 27 member 1)

Set: TG(20:3n6/20:3(5Z,8Z,11Z)/20:4(5Z,8Z,11Z,14Z))
Link: http://www.hmdb.ca/metabolites/HMDB53798
